Organism: Homo sapiens
Source: miEAA, RNALocate precursor

microRNAs (2):
hsa-mir-7-1 hsa-mir-148a

microRNA set: Nuclear
